# ubiquitin-dependent protein catabolic process

Organism: Candida dubliniensis CD36
Source: Gene Ontology annotations
Aspect: biological process
Evidence codes: IEA electronic annotation

The chemical reactions and pathways resulting in the breakdown of a protein or peptide by hydrolysis of its peptide bonds, initiated by the covalent attachment of a ubiquitin group, or multiple ubiquitin groups, to the protein.

Genes annotated directly: acts upstream of or within, IEA (15):
PRE8, PRE9, CDC48, CD36_05970, UBC4, PRE10, CD36_17640, PRE5, SCL1, YUH2, NPL4, PUP2, RTT101, PRE6, CD36_86780

Further genes annotated to more specific terms (26):
CD36_23110 CD36_28630 CD36_31360 CD36_34910 CD36_42830 CD36_54200 CD36_60090 CD36_62490 CD36_64540 CD36_65200 CD36_84840 CDC4 CDH1 HSE1 RAD6 RPN1 SNF7 UBP6 VPS2 VPS20 VPS22 VPS24 VPS27 VPS28 VPS36
VPS4

Identifier: GO:0006511
Synonyms: ubiquitin-dependent protein breakdown; ubiquitin-dependent protein catabolism; ubiquitin-dependent protein degradation; ubiquitin-dependent proteolysis
Parent terms: is a modification-dependent protein catabolic process
Child terms with annotated genes: proteasome-mediated ubiquitin-dependent protein catabolic process (17); ubiquitin-dependent protein catabolic process via the multivesicular body sorting pathway (11)
